# Influenza A virus (A/New York/392/2004(H3N2)) HA2 (gene: HA)

Organism: Homo sapiens
Source: Enrichr library Virus-Host PPI P-HIPSTer 2020
Set type: human proteins that interact, or are predicted to interact, with a virus or viral protein
Resource: http://phipster.org/

Genes (80):
- UBE2D3 (ubiquitin conjugating enzyme E2 D3)
- SRC (SRC proto-oncogene, non-receptor tyrosine kinase)
- IGSF9 (immunoglobulin superfamily member 9)
- CD274 (CD274 molecule)
- APOA1 (apolipoprotein A1)
- B2M (beta-2-microglobulin)
- ACTN2 (actinin alpha 2)
- EZR (ezrin)
- UBD (ubiquitin like modifier D)
- TREM2 (triggering receptor expressed on myeloid cells 2)
- LSAMP (limbic system associated membrane protein)
- SQSTM1 (sequestosome 1)
- TUBA1B (tubulin alpha 1b)
- FN1 (fibronectin 1)
- TTN (titin)
- UBC (ubiquitin C)
- HAPLN1 (hyaluronan and proteoglycan link protein 1)
- HLA-DMA (major histocompatibility complex, class II, DM alpha)
- STAT1 (signal transducer and activator of transcription 1)
- CD8A (CD8 subunit alpha)
- UBE2D2 (ubiquitin conjugating enzyme E2 D2)
- APP (amyloid beta precursor protein)
- ATM (ATM serine/threonine kinase)
- GRB2 (growth factor receptor bound protein 2)
- EP300 (EP300 lysine acetyltransferase)
- SUMO1 (small ubiquitin like modifier 1)
- CD1A (CD1a molecule)
- MPZL3 (myelin protein zero like 3)
- STAT3 (signal transducer and activator of transcription 3)
- LILRB1 (leukocyte immunoglobulin like receptor B1)
- UBE2J1 (ubiquitin conjugating enzyme E2 J1)
- TUBB4B (tubulin beta 4B class IVb)
- CD101 (CD101 molecule)
- NEDD8 (NEDD8 ubiquitin like modifier)
- UBE2D1 (ubiquitin conjugating enzyme E2 D1)
- TUBA1C (tubulin alpha 1c)
- CD7 (CD7 molecule)
- HSPA5 (heat shock protein family A (Hsp70) member 5)
- IGSF8 (immunoglobulin superfamily member 8)
- SCN2B (sodium voltage-gated channel beta subunit 2)
- PTPRD (protein tyrosine phosphatase receptor type D)
- MSN (moesin)
- BAG3 (BAG cochaperone 3)
- CTNNB1 (catenin beta 1)
- LILRB2 (leukocyte immunoglobulin like receptor B2)
- TRIM28 (tripartite motif containing 28)
- TUBA1A (tubulin alpha 1a)
- THY1 (Thy-1 cell surface antigen)
- NPM1 (nucleophosmin 1)
- KIR3DS1 (killer cell immunoglobulin like receptor, three Ig domains and short cytoplasmic tail 1)
- ELAVL1 (ELAV like RNA binding protein 1)
- TPM4 (tropomyosin 4)
- TRGV3 (T cell receptor gamma variable 3)
- VSTM2B (V-set and transmembrane domain containing 2B)
- CUL1 (cullin 1)
- PIK3R1 (phosphoinositide-3-kinase regulatory subunit 1)
- TUBB2A (tubulin beta 2A class IIa)
- TUBA3C (tubulin alpha 3c)
- VCAM1 (vascular cell adhesion molecule 1)
- VPREB3 (V-set pre-B cell surrogate light chain 3)
- PFAS (phosphoribosylformylglycinamidine synthase)
- SUMO2 (small ubiquitin like modifier 2)
- Q6P2N6
- SPTAN1 (spectrin alpha, non-erythrocytic 1)
- ARHGEF4 (Rho guanine nucleotide exchange factor 4)
- TUBA4A (tubulin alpha 4a)
- CD8B (CD8 subunit beta)
- SIRPB2 (signal regulatory protein beta 2)
- CD4 (CD4 molecule)
- TUBB (tubulin beta class I)
- HSPA4 (heat shock protein family A (Hsp70) member 4)
- BRCA1 (BRCA1 DNA repair associated)
- JAML (junction adhesion molecule like)
- CTLA4 (cytotoxic T-lymphocyte associated protein 4)
- PKM (pyruvate kinase M1/2)
- VARS1 (valyl-tRNA synthetase 1)
- PDCD1 (programmed cell death 1)
- TUBB4A (tubulin beta 4A class IVa)
- CD96 (CD96 molecule)
- VHL (von Hippel-Lindau tumor suppressor)
